Relations of Homo sapiens NACC2 in curated interaction databases, through Pathway Commons

NACC2 interacts with AANAT (BioGRID) [PMID 33961781]; B4GALT2 (BioGRID) [PMID 33961781]; BCAN (BioGRID) [PMID 33961781]; BORCS8 (BioGRID) [PMID 33961781]; C11orf71 (BioGRID) [PMID 33961781]; C6orf141 (BioGRID) [PMID 33961781]; CHD4 (BioGRID) [PMID 22926524]; CIB3 (BioGRID) [PMID 33961781]; CPNE4 (BioGRID) [PMID 33961781]; DCTN3 (BioGRID) [PMID 33961781]; DHDH (BioGRID) [PMID 33961781]; DNAJB6 (BioGRID) [PMID 33961781]; DNAJB8 (BioGRID) [PMID 33961781]; EPS8 (BioGRID) [PMID 21988832]; FEM1A (BioGRID) [PMID 33961781]; FHL2 (BioGRID) [PMID 33961781]; FOXP3 (IntAct/BioGRID) [PMID 25609649]; GOPC (BioGRID) [PMID 33961781]; HDAC1 (BioGRID) [PMID 22926524]; HDAC2 (BioGRID) [PMID 22926524]; HNRNPL (BioGRID) [PMID 28611215]; HSPB8 (BioGRID) [PMID 33961781]; INF2 (BioGRID) [PMID 33961781]; KLHDC10 (BioGRID) [PMID 33961781]; KLHL22 (BioGRID) [PMID 33961781].
NACC2 interacts with MTA1 (BioGRID) [PMID 22926524]; MTA2 (BioGRID) [PMID 22926524]; MTA3 (BioGRID) [PMID 22926524]; NACC1 (BioGRID) [PMID 33961781]; NCAPH2 (BioGRID) [PMID 33961781]; NPAS1 (BioGRID) [PMID 33961781]; OSBPL1A (BioGRID) [PMID 33961781]; PPARD (BioGRID) [PMID 33961781]; RBBP4 (BioGRID) [PMID 22926524]; RBBP7 (BioGRID) [PMID 22926524]; RFXANK (BioGRID) [PMID 33961781]; RPP21 (BioGRID) [PMID 33961781]; SENP3 (BioGRID) [PMID 33961781]; SOHLH1 (BioGRID) [PMID 33961781]; TFPT (BioGRID) [PMID 33961781]; TPGS1 (BioGRID) [PMID 33961781]; TRAPPC9 (BioGRID) [PMID 33961781]; TRIM25 (BioGRID) [PMID 29117863]; TWIST2 (BioGRID) [PMID 33961781]; VHL (IntAct) [PMID 32814053]; ZBTB34 (BioGRID) [PMID 33961781]; ZYG11B (BioGRID) [PMID 33961781].